Phenotype: gnathal ganglion
Species: Drosophila melanogaster
Database: FlyBase phenotype annotations (phenotypic class, or the anatomical structure affected)
Description: Region of the central nervous system consisting of the neuromeres of the three gnathal segments; mandibular, maxillary and labial (Ito et al., 2014; Hartenstein et al., 2018). It is located beneath the esophagus (Ito et al., 2014; Hartenstein et al., 2018). In the early larva, the three segmental neuromeres can be clearly identified, but they become fused during development and their segmental organization is obscured in the adult (Hartenstein et al., 2018).
Identifier: FBbt:00004013
Synonyms: GNG; SEG; SOG; subesophageal ganglion; suboesophageal ganglion
Parent terms: is a ganglion; part of subesophageal zone
Child terms with annotated genes: adult gnathal ganglion (1); larval gnathal ganglion (1)

Genes whose perturbation gives this phenotype (7):
- Chi (Chip): Chi<e5.5> PMID:17276922
- ct (cut): ct<C145> (somatic clone) PMID:17276922; ct<db3> PMID:17276922
- Dfd (Deformed): Dfd<13> PMID:8150208; Dfd<3> (heat sensitive) PMID:8150208
- Lam (Lamin): Lam<14> (pharate adult stage) PMID:15996653
- retn (retained): retn<89.GAL4> (somatic clone) PMID:15576402
- stmA (stambha A): stmA<1> PMID:11910128
- tup (tailup): tup<isl-1> (somatic clone) PMID:17276922; tup<1> PMID:17276922

Further genes annotated to more specific terms (2):
- Dr (Drop)
- Gba1b (Glucocerebrosidase 1b)
